Organism: Schizosaccharomyces pombe
Source: PomBase single-locus phenotype annotations

Genes whose perturbation gives this phenotype (1):
- sam1 (S-adenosylmethionine synthetase): sam1-1 (amino_acid_mutation, Not assayed or wild type, Substance quantification) PMID:30240645; sam1-3 (amino_acid_mutation, Not assayed or wild type, Substance quantification) PMID:30240645

Phenotype: decreased cellular sedoheptulose-7-phosphate level
A cell phenotype observed in the vegetative growth phase of the life cycle in which the amount of sedoheptulose-7-phosphate measured in the cell is lower than normal.
Identifier: FYPO:0006704
Synonyms: decreased cellular sedoheptulose-7-phosphate level during vegetative growth; reduced cellular sedoheptulose-7-phosphate level
Parent terms: is a decreased level of substance in cell during vegetative growth
